GO term: eukaryotic 48S preinitiation complex
Species: Drosophila melanogaster
Database: Gene Ontology annotations
Description: The protein-ribosome-tRNA complex that has just recognized the start codon of a capped mRNA. It is composed of the small ribosomal subunit, eukaryote initiation factors (eIF) eIF3 complex, eIF1, eIF1A, eIF2-GDP, eIF4 complex and initiatior-methionine-tRNA. Recognition of the start codon triggers downstream steps in the pathway, including eIF1 dissociation; Pi release from eIF2; and conversion to the closed, scanning-arrested conformation of the PIC.
Identifier: GO:0033290
Synonyms: eukaryotic 48S pre-initiation complex
Parent terms: is a cytosolic translation preinitiation complex
Aspect: cellular component
Evidence codes: IBA biological aspect of ancestor; IEA electronic annotation

Genes annotated directly (1):
- eIF2alpha (eukaryotic translation initiation factor 2 subunit alpha): part of, IBA

Genes annotated directly: part of, IEA (16):
- eIF3i (eukaryotic translation initiation factor 3 subunit i)
- eIF3h (eukaryotic translation initiation factor 3 subunit h)
- eIF3g2 (eukaryotic translation initiation factor 3 subunit g2)
- eIF3m (eukaryotic translation initiation factor 3 subunit m)
- eIF3b (eukaryotic translation initiation factor 3 subunit b)
- eIF3f1 (eukaryotic translation initiation factor 3 subunit f1)
- eIF3k (eukaryotic translation initiation factor 3 subunit k)
- eIF3j (eukaryotic translation initiation factor 3 subunit j)
- eIF3d1 (eukaryotic translation initiation factor 3 subunit d1)
- eIF3f2 (eukaryotic translation initiation factor 3 subunit f2)
- eIF3g1 (eukaryotic translation initiation factor 3 subunit g1)
- eIF3a (eukaryotic translation initiation factor 3 subunit a)
- eIF3l (eukaryotic translation initiation factor 3 subunit l)
- eIF3e (eukaryotic translation initiation factor 3 subunit e)
- eIF3c (eukaryotic translation initiation factor 3 subunit c)
- eIF3d2 (eukaryotic translation initiation factor 3 subunit d2)
